# Dravet syndrome

Organism: Saccharomyces cerevisiae S288C
Source: Alliance of Genome Resources disease annotations
Evidence codes: IEA electronic annotation

A developmental and epileptic encephalopathy characterized by onset of seizures that are usually refractory to treatment in the first year of life after normal early development and impaired psychomoter development starting around the second year of life that has material basis in heterozygous mutation in the SCN1A gene on chromosome 2q24.

Associated genes (1):
- CCH1 (calcium channel protein CCH1): implicated via orthology, IEA based on SCN1A (Hsa), para (Dme)

Identifier: DOID:0080422
Synonyms: DEE6; DEE6A; developmental and epileptic encephalopathy 6; developmental and epileptic encephalopathy 6A; Dravet syndromes; early infantile epileptic encephalopathy 6
Parent terms: is a infancy electroclinical syndrome; is a early infantile epileptic encephalopathy; is a autosomal dominant disease; is a developmental and epileptic encephalopathy; is a Myoclonic Epilepsies
